Organism: Sus scrofa
Source: Gene Ontology annotations
Aspect: biological process
Evidence codes: IBA biological aspect of ancestor; IEA electronic annotation

Genes annotated directly (2):
- CENPV (centromere protein V): involved in, IBA
- UCHL5 (ubiquitin C-terminal hydrolase L5): involved in, IBA; IEA

Genes annotated directly: involved in, IEA (12):
ACTL6A, ACTR5, ACTR8, ATRX, INO80, INO80B, INO80C, INO80D, INO80E, NFRKB, TFPT, WAPL

Further genes annotated to more specific terms (128):
BAZ1B BUB3 TERF2IP SLF2 SMARCA5 CDK5RAP2 CDC16 DYNC1LI1 ZW10 LOC100625764 LOC110255302 ANAPC11 NAA10 RB1 SMG1 MAD2L1BP KAT2B CTPS1 LOC100739557 ACD MAD1L1 TAL1 KLHL22 PRP4K ATM
SLX1A KAT5 CDK2 FBXO4 LOC102165761 AURKB SMC2 TINF2 SLX4 SIRT6 YLPM1 NUMA1 C11orf98 PARN MRE11 RAD50 SMG5 SENP6 SMG6 HNRNPA1 TRIP13 ZNF207 MCRS1 ERCC1 MAPK15
IK TERF2 SKA1 RNF4 TNKS NDC80 TNKS2 PML CDC20 ZWINT FEN1 CDC6 HASPIN PPP1R10 GNL3L GEN1 NCAPH ERCC4 XRCC1 CTC1 DDX11 NEK6 CENPE UBE2C SHCBP1L
ZWILCH PLK1 STN1 NSMCE2 MAD2L1 SPDL1 NABP2 BECN1 HECW2 MYC RTEL1 AXIN2 SLF1 MOS PIF1 ANAPC4 SKA3 TEX14 NAT10 FBXO5 BUB1 EP300 LOC110255326 PTGES3 TERF1
CDK1 ANAPC1 CDC23 ANAPC5 TTK TEN1 LOC100520426 SMC4 DCP2 CUL3 RAD21 CHFR BUB1B RMI2 UPF1 NCAPD2 LIG4 TRAPPC12 LOC100626661 BIRC5 ANAPC15 CTNNB1 XRCC5 USP44 POT1
XRCC3 PRODH2 ANAPC7

GO term: regulation of chromosome organization
Any process that modulates the frequency, rate or extent of a process involved in the formation, arrangement of constituent parts, or disassembly of a chromosome.
Identifier: GO:0033044
Synonyms: regulation of chromosome organisation
Parent terms: is a regulation of organelle organization
Regulates: regulates chromosome organization
Child terms with annotated genes: regulation of sister chromatid cohesion (14); regulation of telomere maintenance (48); regulation of sister chromatid segregation (66); regulation of chromosome condensation (8); regulation of kinetochore assembly (3); negative regulation of chromosome organization (53); positive regulation of chromosome organization (49)
